Organism: Sus scrofa
Source: Gene Ontology annotations
Aspect: biological process
Evidence codes: IBA biological aspect of ancestor; IEA electronic annotation; ISS sequence or structural similarity

Genes annotated directly (4):
- BLOC1S3 (biogenesis of lysosomal organelles complex 1 subunit 3): involved in, ISS; IBA
- RAB32 (RAB32, member RAS oncogene family): involved in, IEA; IBA
- RAB38 (RAB38, member RAS oncogene family): involved in, IBA; IEA
- BLOC1S5 (biogenesis of lysosomal organelles complex 1 subunit 5): involved in, IBA; ISS

Genes annotated directly: involved in, IEA (4):
ANKRD27 CD63 AP1G1 AP3D1

GO term: endosome to melanosome transport
The directed movement of substances from endosomes to the melanosome, a specialised lysosome-related organelle.
Identifier: GO:0035646
Parent terms: is a endosome to pigment granule transport
